white fat cell differentiation
Macaca mulatta, Gene Ontology annotations

The process in which a relatively unspecialized cell acquires specialized features of a white adipocyte, an animal connective tissue cell involved in energy storage. White adipocytes have cytoplasmic lipids arranged in a unique vacuole.

Identifier: GO:0050872
Synonyms: white adipocyte cell differentiation; white adipocyte differentiation
Parent terms: is a fat cell differentiation
Aspect: biological process
Evidence codes: IBA biological aspect of ancestor; IEA electronic annotation

Genes annotated directly (1):
- ADIG (adipogenin): involved in, IBA

Genes annotated directly: involved in, IEA (8):
- ATF2 (activating transcription factor 2)
- CTBP2 (C-terminal binding protein 2)
- FFAR4 (free fatty acid receptor 4)
- NPR2 (natriuretic peptide receptor 2)
- SACK1A (scaffolding CK1 anchoring protein A)
- SIRT1 (sirtuin 1)
- TLE3 (TLE family member 3, transcriptional corepressor)
- ZNF423 (zinc finger protein 423)
